Set: Gastric lymphoma
Species: Homo sapiens
Database: Enrichr library Rare Diseases AutoRIF Gene Lists
Set type: genes associated with a disease
Resource: https://amp.pharm.mssm.edu/geneshot/

Genes (131):
ABL1, ACVRL1, AFP, AGA, APC, APP, ASTL, ATM, B2M, BAD, BAX, BCL10, BCL2, BCL2L1, BCL2L15, BCL6, BCR, BID, CAD, CASP3, CBL, CBLIF, CCL17, CCR4, CD19,
CD1A, CD22, CD38, CD4, CD40, CD44, CD5, CD68, CD7, CD79A, CD79B, CDH1, CDKN1A, CDKN1B, CDKN2A, CEACAM5, CRBN, CSK, CXCL13, CXCL9, CXCR3, CXCR4, CXCR5, DCC, DMRT1,
EFS, ELL, ERBB2, ESD, FAS, FOXP3, GAN, GCA, GJA1, GLS, GML, GP5, GP6, GRP, GSTM1, GSTP1, GSTT1, HP, ICAM3, IFIH1, INA, INHA, JAK2, KIT, LAT,
LGALS3, LPL, MADCAM1, MAG, MAL, MALT1, MARCO, MARS1, MGMT, MKI67, MLH1, MOS, MSC, MSH2, MTOR, MUM1, MVD, MYC, NOD1, NOD2, NODAL, NPM1, OSCAR, PAX5, PCNA,
PGLS, POLE, POR, PTEN, PTGS2, PTH, PTPN21, REN, RPL22, RPL26, RUNX1, SCT, SPARC, SRC, SRI, SRL, SST, STAR, TG, TGFB1, TLR4, TNF, TNFSF13, TOP2A, TP53,
TP53INP1, TRAF2, TRAPPC1, TUB, TYR, VIP
